Organism: Homo sapiens
Source: Enrichr library GeDiPNet 2023
Set type: genes associated with a disease
Resource: http://gedipnet.bicnirrh.res.in/

Genes (44):
- GTPBP3 (GTP binding protein 3, mitochondrial)
- RMND1 (required for meiotic nuclear division 1 homolog)
- MTRFR (mitochondrial translation release factor in rescue)
- GFM1 (G elongation factor mitochondrial 1)
- TARS2 (threonyl-tRNA synthetase 2, mitochondrial)
- MRPS34 (mitochondrial ribosomal protein S34)
- SFXN4 (sideroflexin 4)
- LXN (latexin)
- AARS2 (alanyl-tRNA synthetase 2, mitochondrial)
- VARS2 (valyl-tRNA synthetase 2, mitochondrial)
- MRPS2 (mitochondrial ribosomal protein S2)
- MRPS16 (mitochondrial ribosomal protein S16)
- MTO1 (mitochondrial tRNA translation optimization 1)
- TUFM (Tu translation elongation factor, mitochondrial)
- MRPS22 (mitochondrial ribosomal protein S22)
- SLC25A26 (solute carrier family 25 member 26)
- CARS2 (cysteinyl-tRNA synthetase 2, mitochondrial)
- TRMT5 (tRNA methyltransferase 5)
- CDK2AP1 (cyclin dependent kinase 2 associated protein 1)
- MRPL44 (mitochondrial ribosomal protein L44)
- GFM2 (GTP dependent ribosome recycling factor mitochondrial GFM2)
- FARS2 (phenylalanyl-tRNA synthetase 2, mitochondrial)
- WARS2 (tryptophanyl tRNA synthetase 2, mitochondrial)
- LYRM4 (LYR motif containing 4)
- TXN2 (thioredoxin 2)
- AIFM1 (apoptosis inducing factor mitochondria associated 1)
- MRPS7 (mitochondrial ribosomal protein S7)
- TRIT1 (tRNA isopentenyltransferase 1)
- MARS2 (methionyl-tRNA synthetase 2, mitochondrial)
- NARS2 (asparaginyl-tRNA synthetase 2, mitochondrial)
- TSFM (Ts translation elongation factor, mitochondrial)
- C1QBP (complement C1q binding protein)
- TMEM151B (transmembrane protein 151B)
- MTFMT (mitochondrial methionyl-tRNA formyltransferase)
- VARS1 (valyl-tRNA synthetase 1)
- PNPT1 (polyribonucleotide nucleotidyltransferase 1)
- MIPEP (mitochondrial intermediate peptidase)
- TRMT10C (tRNA methyltransferase 10C, mitochondrial RNase P subunit)
- MRPL3 (mitochondrial ribosomal protein L3)
- ATP5F1A (ATP synthase F1 subunit alpha)
- EME2 (essential meiotic structure-specific endonuclease subunit 2)
- ELAC2 (elaC ribonuclease Z 2)
- EARS2 (glutamyl-tRNA synthetase 2, mitochondrial)
- DNAJC9-AS1 (DNAJC9 and MRPS16 antisense RNA 1)

Set: Combined Oxidative Phosphorylation Deficiency
